autosomal dominant auditory neuropathy 1
Drosophila melanogaster, Alliance of Genome Resources disease annotations

An autosomal dominant nonsyndromic deafness characterized by preservation of outer hair cell function and abnormal or absent auditory brainstem responses that has material basis in heterozygous mutation in the DIAPH3 gene on chromosome 13q.

Identifier: DOID:0060690
Synonyms: auditory neuropathy, nonsyndromic dominant; AUNA1; DIAPH3-RELATED CONDITION; NSDAN
Parent terms: is a autosomal dominant nonsyndromic deafness; is a Auditory Neuropathy
Evidence codes: IEA electronic annotation

Associated genes (1):
- dia (diaphanous): implicated, CEA (P{UAS-dia.CA}unspecified) PMID:20624953; CEA (P{?PZ}dia<5>) PMID:19102128 | implicated via orthology, IEA based on DIAPH3 (Hsa), Diaph3 (Mmu)
